embryonic central brain glial cell
Drosophila melanogaster, Alliance of Genome Resources curated wild-type expression

Glial cell of the embryonic central brain.

Identifier: FBbt:00005663
Synonyms: embryonic central brain glia
Parent terms: is a CNS glial cell; is a embryonic glial cell; part of embryonic central brain
Child terms with annotated genes: embryonic central brain surface glial cell (72)

Genes expressed here (151):
- Acf: (embryonic stage 11, RNA in situ); (embryonic stage 12, RNA in situ)
- Acn: (embryonic stage 12, RNA in situ); (embryonic stage 11, RNA in situ)
- Antp (Antennapedia): (embryonic stage 13, RNA in situ); (embryonic stage 15, RNA in situ); 2 more
- Atu: (embryonic stage 12, RNA in situ); (embryonic stage 11, RNA in situ)
- babos: (embryonic stage 11, RNA in situ); (embryonic stage 12, RNA in situ)
- Bap111: (embryonic stage 12, RNA in situ); (embryonic stage 11, RNA in situ)
- Bap60: (embryonic stage 11, RNA in situ); (embryonic stage 12, RNA in situ)
- barr: (embryonic stage 12, RNA in situ); (embryonic stage 11, RNA in situ)
- brat: (embryonic stage 11, RNA in situ); (embryonic stage 12, RNA in situ)
- Brd7-9: (embryonic stage 12, RNA in situ); (embryonic stage 11, RNA in situ)
- Bub3: (embryonic stage 12, RNA in situ); (embryonic stage 11, RNA in situ)
- Bx: (embryonic stage 15, RNA in situ); (embryonic stage 14, RNA in situ); 2 more
- cac: (embryonic stage 15, RNA in situ); (embryonic stage 16, RNA in situ); 2 more
- cas (castor): (embryonic stage 11, RNA in situ); (embryonic stage 16, RNA in situ); 4 more
- CASK: (embryonic stage 11, RNA in situ); (embryonic stage 12, RNA in situ)
- CG10479: (embryonic stage 12, RNA in situ); (embryonic stage 11, RNA in situ)
- CG11122: (embryonic stage 11, RNA in situ); (embryonic stage 12, RNA in situ)
- CG13912: (embryonic stage 11, RNA in situ); (embryonic stage 12, RNA in situ)
- CG14042: (embryonic stage 14, RNA in situ); (embryonic stage 15, RNA in situ); 2 more
- CG15765: (embryonic stage 15, RNA in situ); (embryonic stage 16, RNA in situ); 2 more
- CG17786: (embryonic stage 11, RNA in situ); (embryonic stage 12, RNA in situ)
- CG18599: (embryonic stage 15, RNA in situ); (embryonic stage 16, RNA in situ); 2 more
- CG2310: (embryonic stage 13, RNA in situ); (embryonic stage 15, RNA in situ); 2 more
- CG30116: (embryonic stage 16, RNA in situ); (embryonic stage 13, RNA in situ); 2 more
- CG31122: (embryonic stage 12, RNA in situ); (embryonic stage 11, RNA in situ)
- CG31365: (embryonic stage 12, RNA in situ); (embryonic stage 11, RNA in situ)
- CG3168: (embryonic stage 15, RNA in situ); (embryonic stage 13, RNA in situ); 2 more
- CG32204: (embryonic stage 16, RNA in situ); (embryonic stage 14, RNA in situ); 2 more
- CG32809: (embryonic stage 15, RNA in situ); (embryonic stage 13, RNA in situ); 2 more
- CG3408: (embryonic stage 14, RNA in situ); (embryonic stage 15, RNA in situ); 2 more
- CG3436: (embryonic stage 12, RNA in situ); (embryonic stage 11, RNA in situ)
- CG3618: (embryonic stage 14, RNA in situ); (embryonic stage 13, RNA in situ); 2 more
- CG42724 (uncharacterized protein): (embryonic stage 11, RNA in situ); (embryonic stage 12, RNA in situ)
- CG43066: (embryonic stage 15, RNA in situ); (embryonic stage 16, RNA in situ); 2 more
- CG45075: (embryonic stage 16, RNA in situ); (embryonic stage 11, RNA in situ); 4 more
- CG6693: (embryonic stage 11, RNA in situ); (embryonic stage 12, RNA in situ)
- CG6791: (embryonic stage 11, RNA in situ); (embryonic stage 12, RNA in situ)
- CG7379: (embryonic stage 11, RNA in situ); (embryonic stage 12, RNA in situ)
- CG9588 (uncharacterized protein): (embryonic stage 11, RNA in situ); (embryonic stage 12, RNA in situ)
- chn: (embryonic stage 12, RNA in situ); (embryonic stage 11, RNA in situ)
- Cnb (Centrobin): (embryonic stage 13, RNA in situ); (embryonic stage 14, RNA in situ); 2 more
- Ctr9 (Ctr9): (embryonic stage 12, RNA in situ); (embryonic stage 11, RNA in situ)
- cutlet: (embryonic stage 12, RNA in situ); (embryonic stage 11, RNA in situ)
- CycE: (embryonic stage 11, RNA in situ); (embryonic stage 16, RNA in situ); 4 more
- D: (embryonic stage 13, RNA in situ); (embryonic stage 15, RNA in situ); 4 more
- dac: (embryonic stage 13, RNA in situ); (embryonic stage 16, RNA in situ); 4 more
- dati: (embryonic stage 13, RNA in situ); (embryonic stage 16, RNA in situ); 2 more
- dbo: (embryonic stage 11, RNA in situ); (embryonic stage 14, RNA in situ); 4 more
- Delta: (embryonic stage 11, RNA in situ); (embryonic stage 12, RNA in situ)
- DIP-beta: (embryonic stage 15, RNA in situ); (embryonic stage 13, RNA in situ); 2 more
- dock: (embryonic stage 11, RNA in situ); (embryonic stage 12, RNA in situ)
- dpa: (embryonic stage 12, RNA in situ); (embryonic stage 11, RNA in situ)
- dpn: (embryonic stage 14, RNA in situ); (embryonic stage 11, RNA in situ); 4 more
- edl: (embryonic stage 12, RNA in situ); (embryonic stage 11, RNA in situ)
- Ets65A: (embryonic stage 16, RNA in situ); (embryonic stage 15, RNA in situ); 2 more
- feo: (embryonic stage 16, RNA in situ); (embryonic stage 15, RNA in situ); 2 more
- fkh: (embryonic stage 16, RNA in situ); (embryonic stage 13, RNA in situ); 4 more
- gb: (embryonic stage 16, RNA in situ); (embryonic stage 14, RNA in situ); 2 more
- Gcn5: (embryonic stage 12, RNA in situ); (embryonic stage 11, RNA in situ)
- Gcna: (embryonic stage 12, RNA in situ); (embryonic stage 11, RNA in situ)
- Gdi: (embryonic stage 12, RNA in situ); (embryonic stage 11, RNA in situ)
- Glos: (embryonic stage 12, RNA in situ); (embryonic stage 11, RNA in situ)
- GluRIA: (embryonic stage 15, RNA in situ); (embryonic stage 14, RNA in situ); 2 more
- Gnf1: (embryonic stage 11, RNA in situ); (embryonic stage 12, RNA in situ)
- Gs2: (embryonic stage 13, RNA in situ); (embryonic stage 14, RNA in situ); 2 more
- hb: (embryonic stage 11, RNA in situ); (embryonic stage 12, RNA in situ)
- hd: (embryonic stage 11, RNA in situ); (embryonic stage 12, RNA in situ)
- heph: (embryonic stage 15, RNA in situ); (embryonic stage 14, RNA in situ); 2 more
- hkb: (embryonic stage 13, RNA in situ); (embryonic stage 15, RNA in situ); 4 more
- homer: (embryonic stage 12, RNA in situ); (embryonic stage 11, RNA in situ)
- Hsp27: (embryonic stage 12, RNA in situ); (embryonic stage 11, RNA in situ)
- Klp61F: (embryonic stage 12, RNA in situ); (embryonic stage 11, RNA in situ)
- kn: (embryonic stage 13, RNA in situ); (embryonic stage 14, RNA in situ); 2 more
- Kr-h1: (embryonic stage 13, RNA in situ); (embryonic stage 15, RNA in situ); 4 more
- kuk: (embryonic stage 11, RNA in situ); (embryonic stage 12, RNA in situ)
- l(3)neo38: (embryonic stage 12, RNA in situ); (embryonic stage 11, RNA in situ)
- Lim3: (embryonic stage 15, RNA in situ); (embryonic stage 13, RNA in situ); 2 more
- link: (embryonic stage 11, RNA in situ); (embryonic stage 12, RNA in situ)
- Lmx1a: (embryonic stage 14, RNA in situ); (embryonic stage 13, RNA in situ); 4 more
- lncRNA:roX1: (embryonic stage 11, RNA in situ); (embryonic stage 14, RNA in situ); 4 more
- loqs: (embryonic stage 12, RNA in situ); (embryonic stage 11, RNA in situ)
- M1BP: (embryonic stage 11, RNA in situ); (embryonic stage 12, RNA in situ)
- Map60: (embryonic stage 12, RNA in situ); (embryonic stage 11, RNA in situ)
- Mdr65: (embryonic stage 13, RNA in situ); (embryonic stage 14, RNA in situ); 2 more
- MED17: (embryonic stage 12, RNA in situ); (embryonic stage 11, RNA in situ)
- mei-38 (meiotic 38): (embryonic stage 11, RNA in situ); (embryonic stage 12, RNA in situ)
- Mes2: (embryonic stage 11, RNA in situ); (embryonic stage 12, RNA in situ)
- metro: (embryonic stage 16, RNA in situ); (embryonic stage 14, RNA in situ); 4 more
- Mink: (embryonic stage 11, RNA in situ); (embryonic stage 12, RNA in situ)
- mira: (embryonic stage 15, RNA in situ); (embryonic stage 11, RNA in situ); 4 more
- moody: (embryonic stage 15, RNA in situ); (embryonic stage 13, RNA in situ); 2 more
- mor: (embryonic stage 12, RNA in situ); (embryonic stage 11, RNA in situ)
- msps: (embryonic stage 12, RNA in situ); (embryonic stage 11, RNA in situ)
- naz: (embryonic stage 15, RNA in situ); (embryonic stage 13, RNA in situ); 2 more
- nerfin-1: (embryonic stage 12, RNA in situ); (embryonic stage 11, RNA in situ)
- NetB: (embryonic stage 11, RNA in situ); (embryonic stage 15, RNA in situ); 4 more
- neur: (embryonic stage 12, RNA in situ); (embryonic stage 11, RNA in situ)
- Nhe2: (embryonic stage 12, RNA in situ); (embryonic stage 11, RNA in situ)
- nolo: (embryonic stage 16, RNA in situ); (embryonic stage 13, RNA in situ); 2 more
- Nos: (embryonic stage 14, RNA in situ); (embryonic stage 15, RNA in situ); 2 more
- NPFR: (embryonic stage 13, RNA in situ); (embryonic stage 14, RNA in situ); 2 more
- nvy: (embryonic stage 14, RNA in situ); (embryonic stage 11, RNA in situ); 4 more
- Oli: (embryonic stage 12, RNA in situ); (embryonic stage 11, RNA in situ)
- pav: (embryonic stage 16, RNA in situ); (embryonic stage 14, RNA in situ); 2 more
- pita: (embryonic stage 13, RNA in situ); (embryonic stage 14, RNA in situ); 2 more
- Pitslre: (embryonic stage 12, RNA in situ); (embryonic stage 11, RNA in situ)
- Poc1: (embryonic stage 11, RNA in situ); (embryonic stage 12, RNA in situ)
- pod1: (embryonic stage 12, RNA in situ); (embryonic stage 11, RNA in situ)
- Ppa: (embryonic stage 11, RNA in situ); (embryonic stage 12, RNA in situ)
- pros: (embryonic stage 16, RNA in situ); (embryonic stage 14, RNA in situ); 4 more
- Prp16: (embryonic stage 12, RNA in situ); (embryonic stage 11, RNA in situ)
- Ptp69D: (embryonic stage 11, RNA in situ); (embryonic stage 12, RNA in situ)
- Ptx1: (embryonic stage 11, RNA in situ); (embryonic stage 16, RNA in situ); 4 more
- qtc: (embryonic stage 14, RNA in situ); (embryonic stage 16, RNA in situ); 2 more
- RanGAP: (embryonic stage 13, RNA in situ); (embryonic stage 16, RNA in situ); 4 more
- Rbf: (embryonic stage 11, RNA in situ); (embryonic stage 12, RNA in situ)
- repo: (embryonic stage 12, RNA in situ); (embryonic stage 11, RNA in situ)
- rg: (embryonic stage 16, RNA in situ); (embryonic stage 14, RNA in situ); 2 more
- RhoGAP71E: (embryonic stage 12, RNA in situ); (embryonic stage 11, RNA in situ)
- RhoGEF4: (embryonic stage 12, RNA in situ); (embryonic stage 11, RNA in situ)
- rngo: (embryonic stage 12, RNA in situ); (embryonic stage 11, RNA in situ)
- RnrL (Ribonucleoside diphosphate reductase large subunit): (embryonic stage 12, RNA in situ); (embryonic stage 14, RNA in situ); 4 more
- rump (rumpelstiltskin): (embryonic stage 12, RNA in situ); (embryonic stage 11, RNA in situ)
- salr: (embryonic stage 16, RNA in situ); (embryonic stage 13, RNA in situ); 4 more
- scra: (embryonic stage 11, RNA in situ); (embryonic stage 12, RNA in situ)
- Set (Set): (embryonic stage 12, RNA in situ); (embryonic stage 11, RNA in situ)
- Set8: (embryonic stage 11, RNA in situ); (embryonic stage 12, RNA in situ)
- Sf3b6: (embryonic stage 12, RNA in situ); (embryonic stage 11, RNA in situ)
- siz: (embryonic stage 12, RNA in situ); (embryonic stage 11, RNA in situ)
- skl: (embryonic stage 11, RNA in situ); (embryonic stage 15, RNA in situ); 4 more
- sle: (embryonic stage 16, RNA in situ); (embryonic stage 13, RNA in situ); 2 more
- SMC2 (Structural maintenance of chromosomes 2): (embryonic stage 11, RNA in situ); (embryonic stage 16, RNA in situ); 4 more
- sna: (embryonic stage 11, RNA in situ); (embryonic stage 12, RNA in situ)
- SoxN: (embryonic stage 12, RNA in situ); (embryonic stage 11, RNA in situ)
- SP555: (embryonic stage 14, RNA in situ); (embryonic stage 13, RNA in situ); 2 more
- Sulf1: (embryonic stage 11, RNA in situ); (embryonic stage 12, RNA in situ)
- timeout: (embryonic stage 11, RNA in situ); (embryonic stage 12, RNA in situ)
- Tmx3 (Thioredoxin-related transmembrane protein 3): (embryonic stage 12, RNA in situ); (embryonic stage 11, RNA in situ)
- Toll-6: (embryonic stage 16, RNA in situ); (embryonic stage 15, RNA in situ); 2 more
- TP53INP: (embryonic stage 12, RNA in situ); (embryonic stage 11, RNA in situ)
- Traf4: (embryonic stage 12, RNA in situ); (embryonic stage 11, RNA in situ)
- Trax: (embryonic stage 12, RNA in situ); (embryonic stage 11, RNA in situ)
- Ts: (embryonic stage 13, RNA in situ); (embryonic stage 14, RNA in situ); 4 more
- Tsp42Ee: (embryonic stage 11, RNA in situ); (embryonic stage 12, RNA in situ)
- twz: (embryonic stage 14, RNA in situ); (embryonic stage 16, RNA in situ); 2 more
- Uba1: (embryonic stage 11, RNA in situ); (embryonic stage 12, RNA in situ)
- wech: (embryonic stage 15, RNA in situ); (embryonic stage 14, RNA in situ); 4 more
- x16: (embryonic stage 12, RNA in situ); (embryonic stage 11, RNA in situ)
- ZAP3: (embryonic stage 12, RNA in situ); (embryonic stage 11, RNA in situ)
- zfh1: (embryonic stage 16, RNA in situ); (embryonic stage 13, RNA in situ); 2 more
- zld: (embryonic stage 12, RNA in situ); (embryonic stage 11, RNA in situ)

Further genes annotated to more specific terms (45):
- CG4829 (uncharacterized protein)
- insv (insensitive)
- CG8142 (uncharacterized protein)
- Ipo9 (Importin 9)
- CG6126 (uncharacterized protein)
- klu (klumpfuss)
- PolD1 (DNA polymerase delta subunit 1)
- Klp67A (Kinesin-like protein at 67A)
- CycB3 (Cyclin B3)
- nrv2 (nervana 2)
- geminin (geminin)
- PCNA (Proliferating cell nuclear antigen)
- CG10702 (uncharacterized protein)
- dnk (deoxyribonucleoside kinase)
- ase (asense)
- asf1 (anti-silencing factor 1)
- Mcm5 (Minichromosome maintenance 5)
- fzy (fizzy)
- CG11902 (uncharacterized protein)
- dUTPase (Deoxyuridine triphosphatase)
- RnrS (Ribonucleoside diphosphate reductase small subunit)
- prc (pericardin)
- CG11164 (uncharacterized protein)
- ncd (non-claret disjunctional)
- Agps (Alkylglycerone phosphate synthase)
- btd (buttonhead)
- Orc5 (Origin recognition complex subunit 5)
- Galphai (G protein alpha subunit i)
- Orc2 (Origin recognition complex subunit 2)
- CG12702 (uncharacterized protein)
- asp (abnormal spindle)
- CG11670 (uncharacterized protein)
- Cdk1 (Cyclin-dependent kinase 1)
- WRNexo (WRN exonuclease)
- CG9135 (uncharacterized protein)
- CG4854 (uncharacterized protein)
- Rrp1 (Recombination repair protein 1)
- Rcc1 (Regulator of chromosome condensation 1)
- mars (mars)
- zyd (zydeco)
- Slbp (Stem-loop binding protein)
- CG11426 (uncharacterized protein)
- Ran (Ran)
- Ibf2 (Insulator binding factor 2)
- E2f1 (E2F transcription factor 1)
